Organism: Homo sapiens
Source: miEAA, NPInter mature

microRNAs (1):
- hsa-miR-193b-3p

microRNA set: FAM212B
